GO term: inorganic diphosphate phosphatase activity
Species: Canis lupus familiaris
Database: Gene Ontology annotations
Description: Catalysis of the reaction: diphosphate + H2O = H+ + 2 phosphate.
Identifier: GO:0004427
Synonyms: inorganic diphosphatase activity
Parent terms: is a pyrophosphatase activity
Aspect: molecular function
Evidence codes: IBA biological aspect of ancestor; IEA electronic annotation

Genes annotated directly (5):
- PPA1 (inorganic pyrophosphatase 1): enables, IEA
- PPA2 (inorganic pyrophosphatase 2): enables, IEA; IBA
- LOC481394 (inorganic pyrophosphatase 2, mitochondrial-like): enables, IEA; IBA
- A0A8I3PFD6: enables, IEA; IBA
- LHPP (phospholysine phosphohistidine inorganic pyrophosphate phosphatase): enables, IEA
